glycogen metabolism disorder
Homo sapiens, Harmonizome dataset DISEASES Curated Gene-Disease Association Evidence Scores

A carbohydrate metabolism disorder that is characterized by abnormal accumulation or depletion of liver glycogen. (Human Disease Ontology, DOID_0050728)

Set type: disease
Association: gene-disease associations by integrating evidence from manual literature curation
Measurement: association by literature curation

Genes (21):
AGL, LAMP2, ENO3, PRKAG2, PGM1, LDHA, PFKM, GBE1, PYGM, PHKB, PYGL, GAA, ALDOA, PHKG2, PHKA2, SLC37A4, PHKA1, GYS2, GYG1, G6PC1, PGAM2
